GO term: carbohydrate:monoatomic cation symporter activity
Species: Xenopus laevis
Database: Gene Ontology annotations
Description: Enables the transfer of a solute or solutes from one side of a membrane to the other according to the reaction: sugar(out) + cation(out) = sugar(in) + cation(in).
Identifier: GO:0005402
Synonyms: cation/sugar symporter activity; cation:sugar symporter activity
Parent terms: is a carbohydrate transmembrane transporter activity; is a solute:monoatomic cation symporter activity
Child terms with annotated genes: carbohydrate:proton symporter activity (1); D-glucose:sodium symporter activity (1)
Aspect: molecular function
Evidence codes: IEA electronic annotation

Genes annotated directly (1):
- slc5a9.L (solute carrier family 5 member 9 L homeolog): enables, IEA

Further genes annotated to more specific terms (2):
slc45a1.L, slc60a2.S
